potassium channel regulator activity
Macaca mulatta, Gene Ontology annotations

Binds to and modulates the activity of a potassium channel.

Identifier: GO:0015459
Synonyms: potassium channel gating activity
Parent terms: is a ion channel regulator activity
Child terms with annotated genes: potassium channel inhibitor activity (7); potassium channel activator activity (8)
Aspect: molecular function
Evidence codes: IBA biological aspect of ancestor; IEA electronic annotation; ISS sequence or structural similarity

Genes annotated directly (1):
- KCNS1 (potassium voltage-gated channel modifier subfamily S member 1): enables, IEA; IBA; ISS

Genes annotated directly: enables, IBA (10):
KCNV2, SGK3, KCNB2, LOC114669762, KCNIP3, DPP10, KCNV1, TRAPPC1, KCNB1, KCNS3

Genes annotated directly: enables, IEA (8):
- ADRB2 (adrenoceptor beta 2)
- ARPP19 (cAMP regulated phosphoprotein 19)
- DLG1 (discs large MAGUK scaffold protein 1)
- FLNA (filamin A)
- KCNAB1 (potassium voltage-gated channel subfamily A regulatory beta subunit 1)
- LRRC26 (leucine rich repeat containing 26)
- SGK2 (serum/glucocorticoid regulated kinase 2)
- YWHAE (tyrosine 3-monooxygenase/tryptophan 5-monooxygenase activation protein epsilon)

Genes annotated directly: enables, IBA; IEA (15):
- KCNE5 (potassium voltage-gated channel subfamily E regulatory subunit 5)
- KCNG2 (potassium voltage-gated channel modifier subfamily G member 2)
- KCNG1 (potassium voltage-gated channel modifier subfamily G member 1)
- KCNMB2 (potassium calcium-activated channel subfamily M regulatory beta subunit 2)
- KCNS2 (potassium voltage-gated channel modifier subfamily S member 2)
- KCNE3 (potassium voltage-gated channel subfamily E regulatory subunit 3)
- AMIGO1 (adhesion molecule with Ig like domain 1)
- KCNIP2 (potassium voltage-gated channel interacting protein 2)
- MRPS6 (mitochondrial ribosomal protein S6)
- KCNIP1 (potassium voltage-gated channel interacting protein 1)
- KCNIP4 (potassium voltage-gated channel interacting protein 4)
- KCNE4 (potassium voltage-gated channel subfamily E regulatory subunit 4)
- AKAP9 (A-kinase anchoring protein 9)
- KCNG4 (potassium voltage-gated channel modifier subfamily G member 4)
- KCNMB4 (potassium calcium-activated channel subfamily M regulatory beta subunit 4)

Genes annotated directly: enables, IEA; IBA (5):
KCNAB2 KCNMB1 KCNMB3 DPP6 KCNG3

Further genes annotated to more specific terms (13):
- WNK1 (WNK lysine deficient protein kinase 1)
- NEDD4L (NEDD4 like E3 ubiquitin protein ligase)
- WNK4 (WNK lysine deficient protein kinase 4)
- WNK2 (WNK lysine deficient protein kinase 2)
- LRRC38 (leucine rich repeat containing 38)
- NEDD4 (NEDD4 E3 ubiquitin protein ligase)
- GNB1 (G protein subunit beta 1)
- AKT1 (AKT serine/threonine kinase 1)
- LRRC55 (leucine rich repeat containing 55)
- LRRC52 (leucine rich repeat containing 52)
- WWP2 (WW domain containing E3 ubiquitin protein ligase 2)
- FHL1 (four and a half LIM domains 1)
- WNK3 (WNK lysine deficient protein kinase 3)
